# ZNF124 (zinc finger protein 124)

Organism: Homo sapiens
Source: ChEA3 tissue library, lymphatic
Content: genes co-expressed with the factor in samples of this tissue

Co-expressed genes (300):
BIRC6, CACUL1, FRYL, MGA, ZNF254, KLHL24, HECTD1, NBAS, ZNF805, H4C5, ZNF286A, HERC1, KLHL11, H1-4, ARFGEF1, PANK3, H4C2, TOR1AIP2, MED13, USP9X, VPS8, H2BC8, NDUFS1, NSD1, TULP4,
GLRX5, RO60, ZNF772, RIF1, TTC21B, RNF169, TRIP11, ZNF627, BRWD1, PLCG2, TLK2, USP32, ZNF148, CEP295, RBM15, ZNF407, ZNF625, SACS, KDM5A, INTS2, CDKL5, ERCC6L2, RMND5A, H2AC15, H4C16,
ZYG11B, APC, CEP350, MTR, POU2F1, DNAJC13, USP34, ZNF644, UGGT1, AL023806.1, KIAA1958, KANSL1L, DYNC1H1, H2BC15, H2BC5, ERBIN, AVL9, H3C1, ZBTB41, ACVR2B, GDAP2, MYO9A, SMAD2, ZFX, SLC35F5,
CEP97, RLIM, ADAM17, HERC2, ZNF518B, XPO4, CCDC30, DMXL1, RP11-274B21.1, H4C8, ADAMTSL3, UBR5, ZNF451, H2BC26, DNM1P47, FNIP1, PCDHA4, RP1-34B20.21, RANBP2, ZBED6, H2AC12, GPATCH2L, DICER1, CPLANE1, ZNF426,
H2AC6, H2BC12, RP11-484L7.2, HBS1L, UTP20, RP11-797J4.1, NRIP1, UTRN, ALMS1, ACOT11, FAM135A, LCLAT1, HSBP1P1, CTDSPL2, BTBD7, ZNF141, PPEF2, HBP1, PPP6R3, LLPHP2, MDN1, PIK3CA, VCPIP1, CTD-2554C21.2, PCM1,
ARID2, H3C11, PIK3C3, ZNF623, TCP11L2, ZNF844, H2AC21, PHF3, TAS2R30, H2AC4, DIS3, TTC3, H3C12, RIMBP3C, ZFP30, SFT2D2, CAND1, CCDC7, REPS2, RPL39P26, SLC30A6, VPS13D, SMAD4, PLLP, LCORL,
LRIG2, PALS2, KCTD20, CHD9, NMNAT1, ANKRD17, CTD-2560C21.1, LIN7C, MAP3K1, H2BC4, ZNF678, PDS5A, STRN, ZMYM4, NIN, OPA1, STX6, SAMD13, DELEC1, LCOR, ZNF264, KIAA1328, TCF20, AKAP9, H3C15,
H3C14, SNX13, H2AC11, EXOSC6, YEATS2, H2BC11, USP37, ABHD17B, RB1CC1, LMBR1, GTF2A1, VPS13C, H2BC21, ZNF8, TPR, RP11-176H8.1, CEP192, CLN5, ZNF557, ZZZ3, UFL1, PTPRK, EIF4B, FSIP2, PLEKHA8,
AC022819.1, SLC30A7, NOL9, ZNF268, POFUT4, SBNO1, CYP20A1, MACF1, CNOT1, FRK, GSK3B, MFAP3, LRP6, SLC2A3P1, TAF2, MTMR12, ZNF440, ZNF382, ARHGAP5, GPR137C, AGO3, EXOC6B, RIC1, REST, TMEM33,
KIDINS220, ARHGEF12, WDR74, TRIP12, CSNK1G3, MAN1A2, STK33, GCNT2, XPNPEP3, POLK, AC104058.1, ASH1L, PALS1, ZC3H11D, PGM5P2, SUMO2P14, VAV3, RP11-1070B7.3, TBCK, MRPL42, H4C9, TCF4, GAPVD1, FGF13, AP3B2,
UBXN7, H2AC20, ZNF616, FAF1, ELK4, ZNF788P, ATP6V1A, TAS2R3, BEND3, CFAP92, ZNF675, NOPCHAP1, ICE1, GPATCH2, DLG1, NF1, H1-5, WDR7, PDZD8, PGM2L1, AHCTF1, ZBTB34, LY75-CD302, ATP6V1G1P6, RP11-506H20.2,
JMJD1C, WAPL, H1-2, ATP7A, SLX4IP, RPGRIP1L, CLOCK, TMEM14EP, WTIP, STARD7, USP25, RP11-123N4.4, SCAND3P1, ATP11B, H1-3, ANKRD36BP2, RP11-691F15.1, RP11-578F21.1, KRABD2, ZNF91, ZNF43, MCM9, PIKFYVE, USP31, NIPBL
